# IMP metabolic process

Organism: Aspergillus nidulans FGSC A4
Source: Gene Ontology annotations
Aspect: biological process
Evidence codes: IBA biological aspect of ancestor

The chemical reactions and pathways involving IMP, inosine monophosphate.

Genes annotated directly (1):
- adB (adenylosuccinate synthase): involved in, IBA

Further genes annotated to more specific terms (12):
ade1, ade13, ANIA_00495, ANIA_03626, ANIA_04464, ANIA_04739, ANIA_06993, ANIA_08121, ANIA_08872, ANIA_10753, ANIA_10837, isn1

Identifier: GO:0046040
Synonyms: IMP metabolism
Parent terms: is a purine ribonucleotide metabolic process; is a purine ribonucleoside monophosphate metabolic process
Child terms with annotated genes: IMP biosynthetic process (11); IMP catabolic process (1)
